Structure: ABplapaaaap
Species: Caenorhabditis elegans
Database: Alliance of Genome Resources curated wild-type expression
Description: embryonic cell
Identifier: WBbt:0006592
Parent terms: is a embryonic cell

Genes expressed here (3):
- egl-18 (Putative transcription factor egl-18): (Nematoda Life Stage, in situ reporter) PMID:11532911
- elt-6 (Transcription factor elt-6): (Nematoda Life Stage, in situ reporter) PMID:11532911
- ten-1 (EGF-like domain-containing protein;Teneurin-1;Tox-GHH domain-containing protein): (Nematoda Life Stage, in situ reporter) PMID:15936327
